# MP_SPORADIC_SEIZURES

Organism: Mus musculus
Source: MSigDB 2026.2.Mm, Mammalian Phenotype Ontology

occasional seizures occurring at irregular intervals

Members (27):
Akt3, Bmi1, Cacna1a, Camk2a, Cntn2, Cplx1, Eef1a2, Eif2b4, Eif2b5, Gabbr1, Gnao1, Htr2c, Iqsec2, Kcnab2, Kcnc1, Kcnc2, Mbp, Mecp2, Neurod1, Neurod2, Nid1, Npy, Slc2a1, Sox10, Unc13b,
Usf1, Usf2

Exact source: MP:0000951
